Organism: Mus musculus
Source: Mouse Genome Informatics, Mammalian Phenotype annotations of single-gene genotypes

Genes whose perturbation gives this phenotype (1):
- Dmrta1 (doublesex and mab-3 related transcription factor like family A1): Dmrta1<tm1.1Zark>/Dmrta1<tm1.1Zark> PMID:16982677; Dmrta1<tm1.1Zark>/Dmrta1<+> PMID:16982677

Further genes annotated to more specific terms (5):
- Chrm2 (cholinergic receptor, muscarinic 2, cardiac)
- Cyp19a1 (cytochrome P450, family 19, subfamily a, polypeptide 1)
- Esr2 (estrogen receptor 2 (beta))
- Fos (Fos proto-oncogene, AP-1 transcription factor subunit)
- Oprm1 (opioid receptor, mu 1)

Phenotype: abnormal mounting behavior
any anomaly in the behavior during which a male typically climbs onto a female adopting a position that facilitates copulation; in mammals, mounting usually consists of a male's standing on his hindlegs and grasping a female's flanks from behind
Identifier: MP:0031629
Synonyms: abnormal mounting behaviour
Parent terms: is a abnormal copulation behavior
Child terms with annotated genes: decreased mounting behavior (5)
